FYPO:0010042
Schizosaccharomyces pombe, PomBase single-locus phenotype annotations

Identifier: FYPO:0010042

Genes whose perturbation gives this phenotype (11):
- mlg1 (1-acylglycerol-3-phosphate acyltransferase): mlg1delta (deletion, cell growth assay) PMID:40424131
- lcf1 (long-chain-fatty-acid-CoA ligase Lcf1): lcf1+ (wild_type, Overexpression, cell growth assay) PMID:40424131
- plh1 (phospholipid--diacylglycerol acyltransferase Plh1): plh1delta (deletion, cell growth assay) PMID:40424131
- erg6 (sterol 24-C-methyltransferase Erg6): erg6delta (deletion, cell growth assay) PMID:40424131
- ale1 (MBOAT family O-acyltransferase): ale1delta (deletion, cell growth assay) PMID:40424131
- vps66 (acyltransferase): vps66delta (deletion, cell growth assay) PMID:40424131
- gpc1 (transporter): gpc1delta (deletion, cell growth assay) PMID:40424131
- lcf2 (long-chain-fatty-acid-CoA ligase): lcf2+ (wild_type, Overexpression, cell growth assay) PMID:40424131
- erg4 (C-24(28) sterol reductase Erg4): erg4delta (deletion, cell growth assay) PMID:40424131
- dga1 (diacylglycerol O-acyltransferase Dga1): dga1delta (deletion, cell growth assay) PMID:40424131
- SPOM_SPBC3H7.05C (uncharacterized protein): acn1delta (deletion, cell growth assay) PMID:40424131
